Structure: int8R
Species: Caenorhabditis elegans
Database: WormBase anatomy annotations
Description: post-embryonic, binucleated int8R.
Identifier: WBbt:0008236
Parent terms: is a intestinal cell; is a syncytium

Genes expressed here (1):
- K04F10.2 (Protein KATNIP homolog): WBPaper00049039
